Organism: Homo sapiens
Source: Enrichr library Orphanet Augmented 2021
Set type: genes associated with a disease
Resource: http://www.orphadata.org/

Genes (101):
- AGR2 (anterior gradient 2, protein disulphide isomerase family member)
- AP1M2 (adaptor related protein complex 1 subunit mu 2)
- ARFGEF3 (ARFGEF family member 3)
- ARHGAP8 (Rho GTPase activating protein 8)
- ARHGEF16 (Rho guanine nucleotide exchange factor 16)
- ARHGEF38 (Rho guanine nucleotide exchange factor 38)
- ATP2C2 (ATPase secretory pathway Ca2+ transporting 2)
- B3GNT3 (UDP-GlcNAc:betaGal beta-1,3-N-acetylglucosaminyltransferase 3)
- BAIAP2L1 (BAR/IMD domain containing adaptor protein 2 like 1)
- BICDL2 (BICD family like cargo adaptor 2)
- BSPRY (B-box and SPRY domain containing)
- C11orf52 (chromosome 11 open reading frame 52)
- C1orf210 (chromosome 1 open reading frame 210)
- C6orf132 (chromosome 6 open reading frame 132)
- CAMSAP3 (calmodulin regulated spectrin associated protein family member 3)
- CAPN13 (calpain 13)
- CBLC (Cbl proto-oncogene C)
- CDH1 (cadherin 1)
- CDS1 (CDP-diacylglycerol synthase 1)
- CGN (cingulin)
- CHDH (choline dehydrogenase)
- CHMP4C (charged multivesicular body protein 4C)
- CLDN3 (claudin 3)
- CLDN4 (claudin 4)
- CLDN7 (claudin 7)
- CRB3 (crumbs cell polarity complex component 3)
- CXADR (CXADR cell adhesion molecule)
- DSC2 (desmocollin 2)
- DSG2 (desmoglein 2)
- DSP (desmoplakin)
- ELF3 (E74 like ETS transcription factor 3)
- EPB41L4B (erythrocyte membrane protein band 4.1 like 4B)
- EPCAM (epithelial cell adhesion molecule)
- EPN3 (epsin 3)
- ERBB3 (erb-b2 receptor tyrosine kinase 3)
- ESRP1 (epithelial splicing regulatory protein 1)
- ESRP2 (epithelial splicing regulatory protein 2)
- EXPH5 (exophilin 5)
- F11R (F11 receptor)
- FAM110C (family with sequence similarity 110 member C)
- FOXA1 (forkhead box A1)
- FUT3 (fucosyltransferase 3 (Lewis blood group))
- GOLT1A (golgi transport 1A)
- GRB7 (growth factor receptor bound protein 7)
- GRHL2 (grainyhead like transcription factor 2)
- HNF4G (hepatocyte nuclear factor 4 gamma)
- HOOK1 (hook microtubule tethering protein 1)
- INAVA (innate immunity activator)
- IRF6 (interferon regulatory factor 6)
- KDF1 (keratinocyte differentiation factor 1)
- KRT8 (keratin 8)
- LAD1 (ladinin 1)
- LIPH (lipase H)
- LLGL2 (LLGL scribble cell polarity complex component 2)
- LRRC1 (leucine rich repeat containing 1)
- MAB21L4 (mab-21 like 4)
- MAL2 (mal, T cell differentiation protein 2)
- MARVELD2 (MARVEL domain containing 2)
- MARVELD3 (MARVEL domain containing 3)
- MYH14 (myosin heavy chain 14)
- MYO5B (myosin VB)
- MYO5C (myosin VC)
- NIPAL1 (NIPA like domain containing 1)
- OCLN (occludin)
- OR7E14P (olfactory receptor family 7 subfamily E member 14 pseudogene)
- OVOL1 (ovo like transcriptional repressor 1)
- OVOL2 (ovo like zinc finger 2)
- PARD6B (par-6 family cell polarity regulator beta)
- PATJ (PATJ crumbs cell polarity complex component)
- PGCKA1 (PDCD10 and GCKIII kinases associated 1)
- PKP2 (plakophilin 2)
- PLEKHA7 (pleckstrin homology domain containing A7)
- PLS1 (plastin 1)
- PROM2 (prominin 2)
- PRR15L (proline rich 15 like)
- PRSS22 (serine protease 22)
- PRSS8 (serine protease 8)
- PTPN3 (protein tyrosine phosphatase non-receptor type 3)
- RAB17 (RAB17, member RAS oncogene family)
- RAB25 (RAB25, member RAS oncogene family)
- RASEF (RAS and EF-hand domain containing)
- RBBP8NL (RBBP8 N-terminal like)
- RHPN2 (rhophilin Rho GTPase binding protein 2)
- RIPK4 (receptor interacting serine/threonine kinase 4)
- S100A14 (S100 calcium binding protein A14)
- SACK1B (scaffolding CK1 anchoring protein B)
- SACK1F (scaffolding CK1 anchoring protein F)
- SCNN1A (sodium channel epithelial 1 subunit alpha)
- SHANK2 (SH3 and multiple ankyrin repeat domains 2)
- SLC52A3 (solute carrier family 52 member 3)
- SMPDL3B (sphingomyelin phosphodiesterase acid like 3B)
- SOWAHB (sosondowah ankyrin repeat domain family member B)
- STAP2 (signal transducing adaptor family member 2)
- SYNE4 (spectrin repeat containing nuclear envelope family member 4)
- TJP3 (tight junction protein 3)
- TMC4 (transmembrane channel like 4)
- TMEM125 (transmembrane protein 125)
- TMEM184A (transmembrane protein 184A)
- TMPRSS2 (transmembrane serine protease 2)
- TTC39A (tetratricopeptide repeat domain 39A)
- WWC1 (WW and C2 domain containing 1)

Gene set: Congenital intrauterine infection-like syndrome ORPHA:1229
